# response to UV

Organism: Mus musculus
Source: miEAA, miRPathDB GO Biological process mature

microRNAs (3):
mmu-miR-222-3p, mmu-miR-1a-3p, mmu-miR-206-3p
